Organism: Xenopus laevis
Source: Gene Ontology annotations
Aspect: biological process
Evidence codes: ISS sequence or structural similarity

Genes annotated directly (1):
- slc44a4.L (solute carrier family 44 member 4 L homeolog): acts upstream of or within, ISS

GO term: acetylcholine secretion
The regulated release of acetylcholine by a cell.
Identifier: GO:0061526
Parent terms: is a acetylcholine transport; is a signal release
